Gene list: PMC6627955 F4
Species: Homo sapiens
Database: Enrichr library PFOCR Pathways 2023
Study: PMC6627955
Set type: genes read from a pathway figure of a published paper
Resource: https://pfocr.wikipathways.org/

Genes (14):
- CERK (ceramide kinase)
- ELOVL2 (ELOVL fatty acid elongase 2)
- ELOVL3 (ELOVL fatty acid elongase 3)
- ELOVL5 (ELOVL fatty acid elongase 5)
- ELOVL6 (ELOVL fatty acid elongase 6)
- FADS1 (fatty acid desaturase 1)
- FADS2 (fatty acid desaturase 2)
- FAS (Fas cell surface death receptor)
- FASN (fatty acid synthase)
- GCK (glucokinase)
- PCK1 (phosphoenolpyruvate carboxykinase 1)
- PKLR (pyruvate kinase L/R)
- SCD (stearoyl-CoA desaturase)
- UGCG (UDP-glucose ceramide glucosyltransferase)
